ZC3H12C (Homo sapiens): relations recorded in curated interaction databases

ZC3H12C interacts with IRAK2 (IntAct/BioGRID) [PMID 21903422]; SCGN (BioGRID) [PMID 33961781]; TRAF4 (IntAct/BioGRID) [PMID 32296183]; UBQLN2 (BioGRID) [PMID 33277362]; VIRMA (BioGRID) [PMID 29507755]; XPO1 (BioGRID) [PMID 26673895].